meiotic cell cycle checkpoint signaling
Rattus norvegicus, Gene Ontology annotations

A signaling process that contributes to a meiotic cell cycle checkpoint that ensures accurate chromosome replication and segregation by preventing progression through a meiotic cell cycle until conditions are suitable for the cell to proceed to the next stage.

Identifier: GO:0033313
Synonyms: meiotic cell cycle checkpoint; signal transduction involved in meiotic cell cycle checkpoint
Parent terms: is a cell cycle checkpoint signaling; is a meiotic cell cycle process
Child terms with annotated genes: meiotic DNA integrity checkpoint signaling (1); meiotic spindle checkpoint signaling (2); meiotic recombination checkpoint signaling (4)
Aspect: biological process
Evidence codes: ISO sequence orthology

Genes annotated directly (1):
- Nsun2 (NOP2/Sun RNA methyltransferase 2): involved in, ISO

Further genes annotated to more specific terms (7):
Ttk Trip13 Hormad2 Rad1 Chfr Hormad1 Hus1
